Organism: Schizosaccharomyces pombe
Source: Gene Ontology annotations
Aspect: molecular function
Evidence codes: IEA electronic annotation

Genes annotated directly: enables, IEA (4):
- arg11 (N-acetyl-gamma-glutamyl-phosphate reductase/acetylglutamate kinase)
- hom2 (aspartate semialdehyde dehydrogenase)
- tdh1 (glyceraldehyde-3-phosphate dehydrogenase Tdh1)
- gpd3 (glyceraldehyde 3-phosphate dehydrogenase Gpd3)

Further genes annotated to more specific terms (11):
atd1, atd2, atd3, lys1, pro1, put2, SPOM_SPAC19G12.09, SPOM_SPBC21C3.15C, SPOM_SPBC2A9.02, ssd1, ssd2

GO term: oxidoreductase activity, acting on the aldehyde or oxo group of donors, NAD or NADP as acceptor
Catalysis of an oxidation-reduction (redox) reaction in which an aldehyde or ketone (oxo) group acts as a hydrogen or electron donor and reduces NAD or NADP.
Identifier: GO:0016620
Parent terms: is a oxidoreductase activity, acting on the aldehyde or oxo group of donors
Child terms with annotated genes: N-acetyl-gamma-glutamyl-phosphate reductase (NADP+) activity (1); aldehyde dehydrogenase [NAD(P)+] activity (9); aspartate-semialdehyde dehydrogenase (NADP+) activity (1); glutamate-5-semialdehyde dehydrogenase (NADP+) activity (1); succinate-semialdehyde dehydrogenase [NAD(P)+] activity (2); glyceraldehyde-3-phosphate dehydrogenase (phosphorylating, [NAD(P)+] ) activity (2); alpha-ketoester reductase (NADP+) activity (1)
